Structure: germ cell of ovary
Species: Mus musculus
Database: Alliance of Genome Resources curated wild-type expression
Identifier: EMAPA:17965
Parent terms: is a germ cell of gonad; part of ovary
Child terms with annotated genes: meiotic germ cell of ovary (1647); premeiotic germ cell of ovary (5)
Aspect: anatomical structure
Further genes annotated only to more specific terms: 1565

Genes expressed here (149):
- 4930422N03Rik (RIKEN cDNA 4930422N03 gene): (TS23, RNA in situ); (TS20, RNA in situ) PMID:22844512; 4 more
- Arl13b (ADP-ribosylation factor-like 13B): (TS22, immunohistochemistry) PMID:28118982; (TS21, immunohistochemistry) PMID:25224227
- Atp5mc1 (ATP synthase membrane subunit c locus 1): (TS21, RNA in situ)
- Atrx (ATRX, chromatin remodeler): (TS24, immunohistochemistry) PMID:21672208
- Aurka (aurora kinase A): (TS28, RNA in situ)
- Axin2 (axin 2): (TS22, RNA in situ) PMID:34301885; (TS20, RNA in situ) PMID:34301885
- B2m (beta-2 microglobulin): (TS28, RT-PCR) PMID:1380797
- Bax (BCL2-associated X protein): (TS23, RT-PCR) PMID:14623242; (TS21, RT-PCR) PMID:14623242; 1 more
- Bcl2l1 (BCL2-like 1): (TS21, immunohistochemistry) PMID:14623242; (TS23, RT-PCR) PMID:14623242; 1 more
- Bnc1 (basonuclin zinc finger protein 1): (TS28, immunohistochemistry) PMID:26923665
- Bnc2 (basonuclin zinc finger protein 2): (TS28, immunohistochemistry) PMID:26923665
- Boll (boule homolog, RNA binding protein): (TS23, immunohistochemistry) PMID:24086306
- Brme1 (break repair meiotic recombinase recruitment factor 1): (TS21, RNA in situ)
- Ccdc182 (coiled-coil domain containing 182): (TS20, RNA in situ)
- Ccnb1 (cyclin B1): (TS20, immunohistochemistry) PMID:40542648
- Ccnb3 (cyclin B3): (TS24, RNA in situ) PMID:28380054
- Ccnd1 (cyclin D1): (TS23, immunohistochemistry) PMID:29087293
- Ccne2 (cyclin E2): (TS21, RNA in situ)
- Cd81 (CD81 antigen): (TS28, RT-PCR) PMID:1380797
- Cdh1 (cadherin 1): (TS23, immunohistochemistry) PMID:24753105; (TS21, immunohistochemistry) PMID:22245112; 9 more
- Cep83 (centrosomal protein 83): (TS21, RNA in situ)
- Cpeb1 (cytoplasmic polyadenylation element binding protein 1): (TS21, RNA in situ)
- Ctnnb1 (catenin beta 1): (TS22, immunohistochemistry) PMID:34301885; (TS21, immunohistochemistry) PMID:34301885; 2 more
- Cyp51 (cytochrome P450, family 51): (TS26, immunohistochemistry) PMID:18937335; (TS20, immunohistochemistry) PMID:30420384; 6 more
- Dazl (deleted in azoospermia-like): (TS22, immunohistochemistry) PMID:33749946; (TS22, immunohistochemistry) PMID:34301885; 8 more
- Ddx4 (DEAD box helicase 4): (TS22, immunohistochemistry) PMID:25725066; (TS22, immunohistochemistry) PMID:21123517; 68 more
- Ddx6 (DEAD-box helicase 6): (TS21, immunohistochemistry) PMID:20133598; (TS20, immunohistochemistry) PMID:20133598
- Dmc1 (DNA meiotic recombinase 1): (TS24, immunohistochemistry) PMID:28380054; (TS23, immunohistochemistry) PMID:29087293
- Dmrt1 (doublesex and mab-3 related transcription factor 1): (TS22, immunohistochemistry) PMID:25725066
- Dmrtc1c1 (DMRT-like family C1c1): (TS20, RNA in situ); (TS23, RNA in situ); 3 more
- Dmrtc1c2 (DMRT-like family C1c2): (TS21, RNA in situ); (TS20, RNA in situ); 2 more
- Dmrtc2 (doublesex and mab-3 related transcription factor like family C2): (TS23, RNA in situ) PMID:12609607
- Dnajc15 (DnaJ heat shock protein family (Hsp40) member C15): (TS21, RNA in situ)
- Dnmt3a (DNA methyltransferase 3A): (TS20, RT-PCR) PMID:15739230; (TS23, RT-PCR) PMID:15739230; 1 more
- Dnmt3b (DNA methyltransferase 3B): (TS23, RT-PCR) PMID:15739230; (TS25, RT-PCR) PMID:15739230; 1 more
- Dnmt3l (DNA methyltransferase 3-like): (TS25, RT-PCR) PMID:15739230; (TS20, RT-PCR) PMID:15739230
- Dppa2 (developmental pluripotency associated 2): (TS22, RNA in situ) PMID:16990585; (TS20, RNA in situ) PMID:16990585; 1 more
- Dppa3 (developmental pluripotency-associated 3): (TS21, immunohistochemistry) PMID:15939376; (TS22, immunohistochemistry) PMID:11900980; 4 more
- Dppa4 (developmental pluripotency associated 4): (TS20, RNA in situ) PMID:16990585; (TS21, RNA in situ) PMID:16990585
- Dppa5a (developmental pluripotency associated 5A): (TS21, RNA in situ)
- Dpy30 (dpy-30, histone methyltransferase complex regulatory subunit): (TS20, immunohistochemistry) PMID:32716582
- Egfl7 (EGF-like domain 7): (TS21, immunohistochemistry) PMID:18556249; (TS20, immunohistochemistry) PMID:18556249
- Esco2 (establishment of sister chromatid cohesion N-acetyltransferase 2): (TS22, RNA in situ) PMID:20826732
- Esrrb (estrogen related receptor, beta): (TS23, RNA in situ) PMID:15003627; (TS20, RNA in situ) PMID:15003627; 4 more
- Fmr1nb (Fmr1 neighbor): (TS22, RNA in situ); (TS21, RNA in situ)
- Fos (Fos proto-oncogene, AP-1 transcription factor subunit): (TS23, RT-PCR) PMID:8369223; (TS22, RT-PCR) PMID:8369223; 1 more
- Foxo3 (forkhead box O3): (TS27, immunohistochemistry) PMID:33351795; (TS24, immunohistochemistry) PMID:33351795
- Fut4 (fucosyltransferase 4): (TS21, immunohistochemistry) PMID:14623242; (TS21, immunohistochemistry) PMID:12524542; 6 more
- G3bp2 (G3BP stress granule assembly factor 2): (TS27, immunohistochemistry) PMID:33351795; (TS24, immunohistochemistry) PMID:33351795
- Gata4 (GATA binding protein 4): (TS22, RNA in situ) PMID:8455608
- Gcna (germ cell nuclear acidic protein): (TS26, immunohistochemistry) PMID:18239052; (TS26, immunohistochemistry) PMID:31100714; 35 more
- Gmcl1 (germ cell-less, spermatogenesis associated 1): (TS21, RNA in situ) PMID:10448096
- Gsk3b (glycogen synthase kinase 3 beta): (TS21, immunohistochemistry) PMID:34301885
- Gtsf1 (gametocyte specific factor 1): (TS27, immunohistochemistry) PMID:18706558
- H2ax (H2A.X variant histone): (TS23, immunohistochemistry) PMID:20707993; (TS23, immunohistochemistry) PMID:14561636; 5 more
- Hmgcs2 (3-hydroxy-3-methylglutaryl-Coenzyme A synthase 2): (TS23, RNA in situ); (TS22, RNA in situ); 2 more
- Hpgds (hematopoietic prostaglandin D synthase): (TS25, RNA in situ) PMID:21887724; (TS21, RNA in situ) PMID:21887724
- Hsp90aa1 (heat shock protein 90, alpha (cytosolic), class A member 1): (TS23, immunohistochemistry) PMID:12136260
- Ifitm1 (interferon induced transmembrane protein 1): (TS21, RNA in situ) PMID:14516695
- Ifitm3 (interferon induced transmembrane protein 3): (TS21, RNA in situ) PMID:14516695
- Ift25 (intraflagellar transport 25): (TS24, immunohistochemistry) PMID:33351795; (TS27, immunohistochemistry) PMID:33351795
- Igf2bp1 (insulin-like growth factor 2 mRNA binding protein 1): (TS24, immunohistochemistry) PMID:16049158
- Igf2bp3 (insulin-like growth factor 2 mRNA binding protein 3): (TS24, immunohistochemistry) PMID:16049158
- Inca1 (inhibitor of CDK, cyclin A1 interacting protein 1): (TS21, RNA in situ)
- Insl6 (insulin-like 6): (TS28, RT-PCR) PMID:19520787
- Itgb1 (integrin beta 1 (fibronectin receptor beta)): (TS20, immunohistochemistry) PMID:10079228
- Jag2 (jagged 2): (TS26, immunohistochemistry) PMID:22652674
- Jun (Jun proto-oncogene, AP-1 transcription factor subunit): (TS21, RT-PCR) PMID:8369223; (TS22, RT-PCR) PMID:8369223; 1 more
- Kit (Kit proto-oncogene receptor tyrosine kinase): (TS22, RT-PCR) PMID:8369223; (TS21, RT-PCR) PMID:8369223; 2 more
- Kmt2c (lysine (K)-specific methyltransferase 2C): (TS21, RNA in situ) PMID:16459028
- Kpna1 (karyopherin subunit alpha 1): (TS20, immunohistochemistry) PMID:26399853; (TS22, immunohistochemistry) PMID:26399853
- Kpna2 (karyopherin subunit alpha 2): (TS22, immunohistochemistry) PMID:26399853; (TS20, immunohistochemistry) PMID:26399853
- Kpna3 (karyopherin subunit alpha 3): (TS24, immunohistochemistry) PMID:17654710; (TS22, immunohistochemistry) PMID:17654710; 1 more
- Kpna4 (karyopherin subunit alpha 4): (TS24, immunohistochemistry) PMID:17654710
- Kpna6 (karyopherin subunit alpha 6): (TS20, immunohistochemistry) PMID:26399853; (TS22, immunohistochemistry) PMID:26399853
- Kpnb1 (karyopherin subunit beta 1): (TS21, immunohistochemistry) PMID:17654710; (TS20, immunohistochemistry) PMID:17654710; 2 more
- L1td1 (LINE-1 type transposase domain containing 1): (TS20, immunohistochemistry) PMID:40542648
- Lef1 (lymphoid enhancer binding factor 1): (TS20, immunohistochemistry) PMID:34301885; (TS22, immunohistochemistry) PMID:34301885; 1 more
- Lrp4 (low density lipoprotein receptor-related protein 4): (TS24, RNA in situ) PMID:16434236; (TS21, RNA in situ) PMID:16434236
- Lrrc34 (leucine rich repeat containing 34): (TS21, RNA in situ); (TS21, RNA in situ) PMID:22844512; 2 more
- Lsm14a (LSM14A mRNA processing body assembly factor): (TS22, immunohistochemistry) PMID:17189423
- M1ap (meiosis 1 associated protein): (TS21, RNA in situ); (TS21, RNA in situ) PMID:22844512; 2 more
- Mageb4 (MAGE family member B4): (TS23, immunohistochemistry) PMID:10706124; (TS22, immunohistochemistry) PMID:10706124; 1 more
- Meiob (meiosis specific with OB domains): (TS21, RNA in situ)
- Meioc (meiosis specific with coiled-coil domain): (TS27, immunohistochemistry) PMID:28380054; (TS21, immunohistochemistry) PMID:28380054; 4 more
- Meiosin (meiosis initiator): (TS22, immunohistochemistry) PMID:32032549; (TS23, immunohistochemistry) PMID:32032549; 1 more
- Mos (Mos proto-oncogene, serine/threonine kinase): (TS22, RT-PCR) PMID:8369223; (TS23, RT-PCR) PMID:8369223; 1 more
- Muc1 (mucin 1, transmembrane): (TS20, immunohistochemistry) PMID:9693136; (TS22, immunohistochemistry) PMID:9693136; 3 more
- Myc (Myc proto-oncogene, bHLH transcription factor): (TS22, RT-PCR) PMID:8369223; (TS23, RT-PCR) PMID:8369223; 1 more
- Nabp1 (nucleic acid binding protein 1): (TS21, RNA in situ)
- Nanog (Nanog homeobox): (TS22, immunohistochemistry) PMID:15939376; (TS21, immunohistochemistry) PMID:15939376
- Notch1 (notch 1): (TS26, immunohistochemistry) PMID:22652674
- Nr5a2 (nuclear receptor subfamily 5, group A, member 2): (TS21, RNA in situ) PMID:16003771
- Ntrk2 (neurotrophic tyrosine kinase, receptor, type 2): (TS24, immunohistochemistry) PMID:14507777; (TS24, RNA in situ) PMID:14507777
- Nup50 (nucleoporin 50): (TS20, immunohistochemistry) PMID:26515778; (TS23, knock-in reporter) PMID:26515778; 2 more
- Ofd1 (OFD1, centriole and centriolar satellite protein): (TS21, RNA in situ)
- Ooep (oocyte expressed protein): (TS24, immunohistochemistry) PMID:33351795; (TS27, immunohistochemistry) PMID:33351795
- Pabpc1 (poly(A) binding protein, cytoplasmic 1): (TS28, immunohistochemistry) PMID:30302808
- Pard6a (par-6 family cell polarity regulator alpha): (TS25, immunohistochemistry) PMID:19809506; (TS26, immunohistochemistry) PMID:19809506; 1 more
- Parp1 (poly (ADP-ribose) polymerase family, member 1): (TS20, immunohistochemistry) PMID:40542648
- Pcna (proliferating cell nuclear antigen): (TS20, immunohistochemistry) PMID:21844366
- Pdgfra (platelet derived growth factor receptor, alpha polypeptide): (TS21, RNA in situ)
- Pecam1 (platelet/endothelial cell adhesion molecule 1): (TS24, immunohistochemistry) PMID:15162500; (TS26, immunohistochemistry) PMID:15162500; 17 more
- Phgdh (3-phosphoglycerate dehydrogenase): (TS20, immunohistochemistry) PMID:39262797; (TS24, immunohistochemistry) PMID:39262797
- Phlda2 (pleckstrin homology like domain, family A, member 2): (TS21, RNA in situ)
- Piwil2 (piwi-like RNA-mediated gene silencing 2): (TS20, RNA in situ) PMID:19114715; (TS22, RNA in situ) PMID:11578866
- Porcn (porcupine O-acyltransferase): (TS21, immunohistochemistry) PMID:40063068
- Pou5f1 (POU domain, class 5, transcription factor 1): (TS22, immunohistochemistry) PMID:9507072; (TS22, immunohistochemistry) PMID:34301885; 14 more
- Prdm1 (PR domain containing 1, with ZNF domain): (TS20, knock-in reporter) PMID:25800778
- Pspc1 (paraspeckle protein 1): (TS20, RNA in situ); (TS22, immunohistochemistry) PMID:31299635; 2 more
- Ptk2 (PTK2 protein tyrosine kinase 2): (TS21, immunohistochemistry) PMID:20737507
- Rac1 (Rac family small GTPase 1): (TS26, immunohistochemistry) PMID:27050391; (TS27, immunohistochemistry) PMID:27050391; 1 more
- Rb1 (RB transcriptional corepressor 1): (TS21, immunohistochemistry) PMID:19864318
- Rif1 (replication timing regulatory factor 1): (TS25, immunohistochemistry) PMID:15042697; (TS28, immunohistochemistry) PMID:15042697; 2 more
- Ror2 (receptor tyrosine kinase-like orphan receptor 2): (TS20, immunohistochemistry) PMID:24753105; (TS23, immunohistochemistry) PMID:24753105
- Rspo1 (R-spondin 1): (TS22, immunohistochemistry) PMID:18651984
- Sae1 (SUMO1 activating enzyme subunit 1): (TS20, RNA in situ)
- Setdb2 (SET domain, bifurcated 2): (TS22, RNA in situ) PMID:20826732
- Slc6a4 (solute carrier family 6 (neurotransmitter transporter, serotonin), member 4): (TS28, RT-PCR) PMID:18304982
- Smarca5 (SNF2 related chromatin remodeling ATPase 5): (TS21, RNA in situ)
- Sohlh2 (spermatogenesis and oogenesis specific basic helix-loop-helix 2): (TS25, immunohistochemistry) PMID:16765102
- Spdya (speedy/RINGO cell cycle regulator family, member A): (TS21, RNA in situ); (TS21, RNA in situ) PMID:22844512; 2 more
- Stat3 (signal transducer and activator of transcription 3): (TS27, immunohistochemistry) PMID:27050391; (TS21, immunohistochemistry) PMID:15749075; 2 more
- Stra8 (stimulated by retinoic acid gene 8): (TS23, immunohistochemistry) PMID:32032549; (TS21, immunohistochemistry) PMID:32032549; 4 more
- Sycp1 (synaptonemal complex protein 1): (TS25, immunohistochemistry) PMID:32032549; (TS21, immunohistochemistry) PMID:14561636; 5 more
- Sycp3 (synaptonemal complex protein 3): (TS22, immunohistochemistry) PMID:35084365; (TS22, immunohistochemistry) PMID:15939376; 18 more
- Tdrkh (tudor and KH domain containing protein): (TS21, RNA in situ)
- Tdrp (testis development related protein): (TS22, RNA in situ); (TS20, RNA in situ); 1 more
- Tex101 (testis expressed gene 101): (TS27, immunohistochemistry) PMID:15689535; (TS22, immunohistochemistry) PMID:15689535; 2 more
- Tex14 (testis expressed gene 14 intercellular bridge forming factor): (TS21, immunohistochemistry) PMID:22245112
- Tex19.1 (testis expressed gene 19.1): (TS27, RNA in situ) PMID:22447323
- Tgfbr3 (transforming growth factor, beta receptor III): (TS24, immunohistochemistry) PMID:18236212; (TS22, immunohistochemistry) PMID:18236212; 2 more
- Tgm5 (transglutaminase 5): (TS21, RNA in situ)
- Timp1 (tissue inhibitor of metalloproteinase 1): (TS28, RT-PCR) PMID:1380797
- Tmem184a (transmembrane protein 184a): (TS28, immunohistochemistry) PMID:18321981
- Tph2 (tryptophan hydroxylase 2): (TS28, RT-PCR) PMID:18304982
- Trp53 (transformation related protein 53): (TS20, immunohistochemistry) PMID:12524542; (TS21, immunohistochemistry) PMID:12524542
- Trp53bp1 (transformation related protein 53 binding protein 1): (TS20, immunohistochemistry) PMID:40542648
- Trp63 (transformation related protein 63): (TS24, immunohistochemistry) PMID:15922574; (TS25, immunohistochemistry) PMID:15922574; 3 more
- Uba6 (ubiquitin-like modifier activating enzyme 6): (TS22, RNA in situ) PMID:20826732
- Usp9x (ubiquitin specific peptidase 9, X chromosome): (TS23, RNA in situ) PMID:14516667; (TS23, immunohistochemistry) PMID:14516667; 2 more
- Wwtr1 (WW domain containing transcription regulator 1): (TS27, immunohistochemistry) PMID:33351795; (TS24, immunohistochemistry) PMID:33351795
- Xpo1 (exportin 1): (TS22, immunohistochemistry) PMID:26399853
- Yap1 (yes-associated protein 1): (TS21, immunohistochemistry) PMID:26985001; (TS26, immunohistochemistry) PMID:26985001; 1 more
- Ythdc2 (YTH domain containing 2): (TS23, immunohistochemistry) PMID:29087293
- Zfp148 (zinc finger protein 148): (TS21, immunohistochemistry) PMID:12524542; (TS20, immunohistochemistry) PMID:12524542
- Zmiz2 (zinc finger, MIZ-type containing 2): (TS21, immunohistochemistry) PMID:19931425
- Znrf3 (zinc and ring finger 3): (TS22, RNA in situ) PMID:34301885; (TS20, RNA in situ) PMID:34301885
- Zp2 (zona pellucida glycoprotein 2): (TS26, RT-PCR) PMID:8344459; (TS23, RT-PCR) PMID:8344459
